PNLIP (Homo sapiens): relations recorded in curated interaction databases

PNLIP interacts with CLPS (BIND/HPRD) [PMID 11278590]; ETNK1 (IntAct/BioGRID) [PMID 28514442, 33961781]; FBXL17 (IntAct) [PMID 30190310]; LAMC1 (IntAct/BioGRID) [PMID 28514442, 33961781]; LMF1 (BioGRID) [PMID 19783858]; PNLIPRP2 (IntAct/BioGRID) [PMID 28514442, 33961781]; RSAD1 (IntAct/BioGRID) [PMID 28514442]; SUMF1 (IntAct/BioGRID) [PMID 28514442, 33961781]; YWHAE (IntAct/BioGRID) [PMID 20936779]; ZGPAT (IntAct/BioGRID) [PMID 28514442, 33961781]; ZNF444 (IntAct/BioGRID) [PMID 28514442, 33961781]; ZNF787 (IntAct/BioGRID) [PMID 28514442].